Organism: Homo sapiens
Source: miEAA, GO Annotations indirect mature

microRNAs (201):
hsa-miR-7977, hsa-let-7b-5p, hsa-miR-192-5p, hsa-miR-3149, hsa-miR-4722-5p, hsa-miR-520e-3p, hsa-miR-6715b-5p, hsa-miR-5089-5p, hsa-miR-199b-5p, hsa-miR-150-5p, hsa-miR-6779-5p, hsa-miR-125a-3p, hsa-miR-1-3p, hsa-miR-4683, hsa-miR-3130-5p, hsa-miR-383-3p, hsa-miR-548e-5p, hsa-miR-6747-3p, hsa-miR-149-3p, hsa-miR-26b-5p, hsa-miR-6720-5p, hsa-miR-6857-3p, hsa-miR-3118, hsa-miR-4482-5p, hsa-miR-5684,
hsa-let-7c-5p, hsa-miR-4438, hsa-miR-5197-5p, hsa-miR-6512-3p, hsa-miR-5581-5p, hsa-miR-4297, hsa-miR-186-3p, hsa-let-7f-5p, hsa-miR-4755-3p, hsa-miR-106b-5p, hsa-miR-4433a-3p, hsa-miR-4500, hsa-miR-302e, hsa-miR-4768-3p, hsa-miR-7106-5p, hsa-miR-4478, hsa-miR-4253, hsa-miR-4779, hsa-miR-6882-3p, hsa-miR-3940-3p, hsa-miR-4422, hsa-miR-30b-3p, hsa-miR-363-5p, hsa-miR-1234-3p, hsa-miR-520d-3p,
hsa-miR-519d-3p, hsa-miR-6500-3p, hsa-miR-4474-5p, hsa-miR-4668-5p, hsa-miR-34a-5p, hsa-miR-6780a-5p, hsa-miR-942-5p, hsa-miR-3160-3p, hsa-miR-888-3p, hsa-miR-4786-5p, hsa-miR-202-3p, hsa-miR-526b-3p, hsa-miR-766-3p, hsa-miR-16-5p, hsa-miR-4695-5p, hsa-miR-4649-3p, hsa-miR-5582-5p, hsa-miR-520b-3p, hsa-miR-7162-3p, hsa-miR-381-3p, hsa-miR-6790-3p, hsa-miR-890, hsa-miR-124-3p, hsa-miR-4284, hsa-miR-20b-5p,
hsa-miR-4439, hsa-miR-122b-3p, hsa-miR-98-5p, hsa-miR-20a-5p, hsa-miR-6849-3p, hsa-miR-93-5p, hsa-miR-5001-3p, hsa-miR-215-5p, hsa-let-7g-5p, hsa-miR-6807-5p, hsa-miR-6893-5p, hsa-miR-520a-3p, hsa-miR-30c-1-3p, hsa-miR-520g-3p, hsa-miR-3622b-5p, hsa-miR-4487, hsa-miR-2114-3p, hsa-miR-4269, hsa-miR-4325, hsa-miR-300, hsa-miR-3945, hsa-let-7f-2-3p, hsa-miR-4793-3p, hsa-miR-7160-5p, hsa-miR-6506-5p,
hsa-miR-6862-5p, hsa-miR-5003-5p, hsa-miR-2392, hsa-miR-665, hsa-miR-6745, hsa-miR-6502-3p, hsa-miR-6894-5p, hsa-miR-512-3p, hsa-miR-940, hsa-miR-24-3p, hsa-miR-199a-5p, hsa-miR-17-5p, hsa-miR-619-5p, hsa-let-7a-3p, hsa-miR-302c-3p, hsa-miR-3605-5p, hsa-miR-297, hsa-miR-3157-5p, hsa-miR-3136-5p, hsa-miR-7151-3p, hsa-miR-500b-3p, hsa-let-7a-5p, hsa-miR-6730-3p, hsa-miR-4729, hsa-miR-4458,
hsa-miR-21-3p, hsa-miR-3689c, hsa-miR-675-3p, hsa-miR-6885-3p, hsa-miR-6855-3p, hsa-miR-6823-3p, hsa-miR-7107-5p, hsa-miR-30a-5p, hsa-miR-606, hsa-miR-6785-5p, hsa-miR-4789-5p, hsa-let-7b-3p, hsa-miR-4666a-3p, hsa-miR-1292-3p, hsa-miR-302b-3p, hsa-miR-30c-2-3p, hsa-miR-558, hsa-miR-6884-5p, hsa-miR-4302, hsa-miR-887-5p, hsa-miR-1185-2-3p, hsa-miR-3689b-3p, hsa-miR-130b-5p, hsa-let-7d-5p, hsa-miR-1265,
hsa-let-7f-1-3p, hsa-let-7i-5p, hsa-miR-3184-3p, hsa-miR-3171, hsa-miR-1185-1-3p, hsa-miR-3934-5p, hsa-miR-6883-5p, hsa-miR-7703, hsa-miR-6888-5p, hsa-miR-485-5p, hsa-miR-3929, hsa-let-7e-5p, hsa-miR-8073, hsa-miR-4728-5p, hsa-miR-4753-3p, hsa-miR-197-3p, hsa-miR-221-5p, hsa-miR-98-3p, hsa-miR-6821-3p, hsa-miR-520c-3p, hsa-miR-764, hsa-miR-6820-3p, hsa-miR-373-3p, hsa-miR-3117-5p, hsa-miR-4513,
hsa-miR-145-3p, hsa-miR-3165, hsa-miR-372-3p, hsa-miR-4252, hsa-miR-6788-5p, hsa-miR-3689a-3p, hsa-miR-4266, hsa-miR-6799-5p, hsa-miR-302a-3p, hsa-miR-15a-5p, hsa-miR-520h, hsa-miR-4731-5p, hsa-miR-5589-5p, hsa-miR-302d-3p, hsa-miR-6808-5p, hsa-miR-106a-5p, hsa-miR-4793-5p, hsa-miR-3614-5p, hsa-miR-8086, hsa-miR-1827, hsa-miR-1273h-5p, hsa-miR-508-5p, hsa-miR-6778-3p, hsa-miR-193b-3p, hsa-miR-4455,
hsa-miR-134-5p

microRNA set: DNA replication, synthesis of RNA primer (GO:0006269)
